integrin
Homo sapiens, Harmonizome dataset GeneRIF Biological Term Annotations

Set type: biological term
Association: gene-biological term associations from literature-supported statements describing functions of genes
Measurement: association by literature curation

Genes (605):
ABCC11, ABL1, ABL2, ACE, ACE2, ACTA2, ACTR2, ACTR3, ADAM10, ADAM12, ADAM15, ADAM17, ADAM22, ADAM23, ADAM9, ADGRA2, ADM, ADORA2A, AFDN, AKAP9, AKT1, AMBN, ANGPT1, ANGPT2, ANGPTL3,
ANGPTL6, ANXA2, ANXA7, APBB1IP, APP, ARAP3, ARF5, ARF6, ARFGEF2, ARRB2, ASAP3, ATP2B4, ATP6V0C, B3GNT6, BCAR1, BDNF, BIRC5, BMP2, BMP7, BSG, C1QA, C1QBP, C3, CALR, CAPG,
CAPN1, CAPN2, CASP3, CAT, CAV1, CBL, CCL2, CCL21, CCL24, CCL25, CCL5, CCM2, CCN1, CCN2, CCN3, CCN4, CCN6, CCNA2, CCND1, CCNE1, CCR6, CCR7, CD151, CD34, CD36,
CD38, CD40LG, CD44, CD46, CD47, CD63, CD69, CD7, CD82, CD9, CDC42, CDCP1, CDH1, CDH13, CDH17, CDH2, CDH5, CDKN1A, CDKN1B, CEACAM1, CEACAM6, CEBPB, CHAD, CHEK1, CIB1,
CIB2, CIB3, CIB4, CLCA2, CLEC3A, CLNS1A, COL16A1, COL17A1, COL18A1, COL1A1, COL3A1, COL4A1, COL4A3, COL5A1, COMP, CP, CRK, CRKL, CSF1, CSF3, CSK, CSPG4, CTNNB1, CTSH, CTSK,
CTTN, CX3CL1, CXADR, CXCL12, CXCL8, CXCL9, CXCR1, CXCR2, CXCR3, CXCR4, CYTH1, DAB2, DAG1, DAPK1, DCN, DDR1, DEFA5, DGKA, DIDO1, DKK1, DLL4, DMD, DOCK1, DOK1, DOK2,
DST, E2F1, EDIL3, EDN1, EFNA1, EFNA3, EFNA4, EGF, EGFL7, EGFR, EHD1, EIF2A, EIF4E, EIF4G1, ELAVL1, ELN, ENG, ENPP2, EPHA1, EPHA2, ERBB2, ERBB3, ERBB4, ERG28, ESR1,
ESR2, ETS1, EZH2, EZR, F11R, F12, F13A1, F2, F2R, F2RL1, F3, FABP3, FAS, FBLIM1, FBLN5, FBN1, FCGR1A, FCGR2A, FCRL4, FERMT1, FERMT2, FERMT3, FGF1, FGF2, FGF7,
FGFR1, FGFR2, FGG, FHL2, FHL3, FLNA, FLNB, FLT1, FLT3, FLT4, FN1, FOS, FOXC2, FOXP1, FPR1, FRMD5, FST, FUT1, FUT2, FUT3, FUT4, FUT7, FYB1, FYN, GAL3ST2,
GAS6, GAST, GATA2, GIPC1, GIT1, GLI1, GM2A, GNA11, GNA13, GNAI1, GNPTG, GP1BA, GP1BB, GP6, GP9, GPR55, GRB2, GRK2, GRPR, GSK3B, HCK, HGF, HIF1A, HMGB1, HMOX1,
HOXA4, HOXD3, HPSE, HRAS, HRH1, HSP90AA1, HSPG2, HTRA2, IBSP, ICAM1, ICAM3, ICAM4, IFNA2, IFNG, IGF1, IGF1R, IGF2R, IGFBP1, IGFBP2, IGFBP3, IGFBP7, IL13, IL1B, IL1RN, IL2RA,
IL6, ILK, INPP5D, IQGAP1, IQSEC1, ITGA1, ITGA10, ITGA11, ITGA2, ITGA2B, ITGA3, ITGA4, ITGA5, ITGA6, ITGA7, ITGA8, ITGA9, ITGAE, ITGAL, ITGAM, ITGAV, ITGAX, ITGB1, ITGB1BP1, ITGB2,
ITGB3, ITGB4, ITGB5, ITGB6, ITGB7, ITGB8, IVL, JAM2, JAM3, JAML, JUN, KDR, KIF14, KIF2A, KIT, KLF9, KNG1, KRAS, KRIT1, LAMA1, LAMA2, LAMA3, LAMA4, LAMA5, LAMB1,
LAMB3, LAMC2, LCP2, LEP, LGALS1, LGALS3, LGALS3BP, LIF, LIME1, LMTK3, LPXN, LRP1, LUM, LYN, MADCAM1, MAF, MAP2K1, MAPK1, MAPK14, MAPK3, MAPK8, MARVELD1, MBNL1, MET, MGAT3,
MGAT4A, MGAT5, MGAT5B, MIA, MIF, MIR126, MIR134, MIR148B, MIR150, MIR183, MIR205, MIR29C, MMP1, MMP13, MMP14, MMP2, MMP9, MST1, MST1R, MTOR, MUC1, MVP, MYB, MYC, MYH7B,
MYLK, NAPA, NBR1, NCK2, NEDD9, NET1, NEU1, NEWENTRY, NF1, NFATC1, NFATC2, NFKB1, NFKBIA, NGFR, NISCH, NKX2-2, NLRP3, NOD1, NOS3, NOTCH1, NOX1, NRAS, NRP1, NRP2, NTN1,
NTN4, NTSR1, NUCLEOLIN, NUMB, P2RY12, P2RY2, PAK1, PAK4, PARD3, PARVB, PARVG, PDGFB, PDGFRB, PDIA3, PDIA6, PDLIM4, PECAM1, PF4, PIEZO1, PIK3C2A, PIK3CA, PIK3CG, PIK3R1, PIK3R6, PIP5K1B,
PKP2, PLA2G2A, PLAT, PLAU, PLAUR, PLCG2, PLD2, PLEC, PLEK, PLG, PMP22, POMGNT1, POSTN, PPP2CA, PPP2R1A, PRKAA2, PRKACA, PRKCA, PRKCD, PRKCE, PRKCI, PRKD1, PRLR, PRNP, PROCR,
PROM1, PRTN3, PSCA, PSEN1, PSEN2, PTGER1, PTGS2, PTH1R, PTHLH, PTK2, PTK2B, PTP4A3, PTPA, PTPN1, PTPN11, PTPN2, PTPN6, PURA, PVR, PXN, RAB1A, RAC1, RACK1, RADIL, RALB,
RAP1A, RAP1B, RAP1GDS1, RAPGEF1, RAPGEF3, RAPGEF6, RASA1, RASGRP1, RB1, RCAN1, RHOA, RHOB, RHOC, RND3, ROCK1, RORA, RPS6KA3, RRAS, RTN4, RUNX2, S100A4, S100A9, S1PR1, S1PR2, S1PR3,
SDC1, SDC2, SDC4, SELE, SELP, SELPLG, SEPTIN7, SERPINB5, SERPINE1, SHC1, SKP2, SLC3A2, SLC8A1, SLC9A1, SMAD1, SMAD2, SMAD3, SMAD5, SMARCA2, SMPD3, SNAI1, SNAI2, SNAP23, SNCA, SNX17,
SP1, SP3, SPARC, SPHK1, SPI1, SPINK7, SPP1, SPRY2, SPRY4, SRC, ST6GAL1, STAT3, STK16, STX12, STX6, SVEP1, SYK, TAF6, TEK, TFAP2D, TGFB1, TGFB2, TGFB3, TGFBI, TGFBR3,
TGM1, TGM2, THBS1, THBS2, THPO, THY1, TIAM1, TIMP1, TLN1, TLN2, TLR2, TLR4, TM4SF5, TMPRSS4, TNC, TNF, TNFAIP8, TNFRSF11A, TNFRSF13B, TNFRSF1A, TNFRSF6B, TNFSF11, TNK2, TNS1, TP53,
TP63, VAMP2, VAMP3, VAV1, VAV3, VCAM1, VCL, VEGFA, VEGFC, VEGFD, VHL, VIM, VTN, VWF, WAS, WASF2, WASHC1, WFDC1, WNT1, WWOX, XRCC6, YWHAB, YWHAQ, YWHAZ, ZAP70,
ZDHHC3, ZEB1, ZEB2, ZKSCAN3, ZYX
